Organism: Arabidopsis thaliana
Source: Gene Ontology annotations
Aspect: biological process
Evidence codes: IDA direct assay

Genes annotated directly (1):
- CYP77A4 (cytochrome P450, family 77, subfamily A, polypeptide 4): involved in, IDA PMID:19120447

Further genes annotated to more specific terms (37):
KAT5, ACX1, DCI1, AIM1, PEX10, AT4G16800, DOX1, ACX4, TED3, PNC1, ACX6, ACX3, SCP2, IBR3, IBR10, AT5G17380, CHY1, ECI1, PKT3, PEX1, ECHIA, PEX6, PNC2, ACX5, ETFALPHA,
ECH2, AT3G06690, PKT4, PEX12, ABCD1, PEX4, HCD1, HTH, ACX2, PEX13, MFP2, ETFBETA

GO term: fatty acid oxidation
The removal of one or more electrons from a fatty acid, with or without the concomitant removal of a proton or protons, by reaction with an electron-accepting substance, by addition of oxygen or by removal of hydrogen.
Identifier: GO:0019395
Parent terms: is a fatty acid metabolic process; is a lipid oxidation
Child terms with annotated genes: fatty acid alpha-oxidation (2); fatty acid beta-oxidation (34); fatty acid omega-oxidation (1)
